obesity, morbid
Homo sapiens, Harmonizome dataset GAD Gene-Disease Associations

Set type: disease
Association: gene-disease associations curated from genetic association studies
Measurement: genetic association by data aggregation from genome-wide association and other genetic association studies

Genes (36):
- ADIPOQ (adiponectin, C1Q and collagen domain containing)
- ADRA2A (adrenoceptor alpha 2A)
- ADRB2 (adrenoceptor beta 2)
- ADRB3 (adrenoceptor beta 3)
- CAPN10 (calpain 10)
- CNR1 (cannabinoid receptor 1)
- CPE (carboxypeptidase E)
- CYP19A1 (cytochrome P450 family 19 subfamily A member 1)
- DRD2 (dopamine receptor D2)
- ESR1 (estrogen receptor 1)
- FAAH (fatty acid amide hydrolase)
- FABP2 (fatty acid binding protein 2)
- FTO (FTO alpha-ketoglutarate dependent dioxygenase)
- GHRL (ghrelin and obestatin prepropeptide)
- GNB3 (G protein subunit beta 3)
- HSD11B1 (hydroxysteroid 11-beta dehydrogenase 1)
- IL6 (interleukin 6)
- INS (insulin)
- INSIG2 (insulin induced gene 2)
- LDLR (low density lipoprotein receptor)
- LEP (leptin)
- LEPR (leptin receptor)
- LIPE (lipase E, hormone sensitive type)
- MC3R (melanocortin 3 receptor)
- MC4R (melanocortin 4 receptor)
- NPY (neuropeptide Y)
- NR0B2 (nuclear receptor subfamily 0 group B member 2)
- NR3C1 (nuclear receptor subfamily 3 group C member 1)
- POMC (proopiomelanocortin)
- PPARG (peroxisome proliferator activated receptor gamma)
- PTPN1 (protein tyrosine phosphatase non-receptor type 1)
- RETN (resistin)
- TNF (tumor necrosis factor)
- UCP1 (uncoupling protein 1)
- UCP2 (uncoupling protein 2)
- UCP3 (uncoupling protein 3)
